Compound: PD086067
Species: Homo sapiens
Database: Probes & Drugs

Targets (25):
- DRD1 (dopamine receptor D1): biochemical pActivity 5.79
- CYP2C9 (cytochrome P450 family 2 subfamily C member 9): biochemical pActivity 5.52
- CHRM1 (cholinergic receptor muscarinic 1): biochemical pActivity 5.38
- CACNA1D (calcium voltage-gated channel subunit alpha1 D): biochemical pActivity 6.78
- CHRM4 (cholinergic receptor muscarinic 4): biochemical pActivity 5.43
- ADORA3 (adenosine A3 receptor): biochemical pActivity 6.2
- DRD3 (dopamine receptor D3): biochemical pActivity 5.93
- SLC6A2 (solute carrier family 6 member 2): biochemical pActivity 5.29
- CACNA1F (calcium voltage-gated channel subunit alpha1 F): biochemical pActivity 6.78
- PTAFR (platelet activating factor receptor): biochemical pActivity 5.97
- HTR2A (5-hydroxytryptamine receptor 2A): biochemical pActivity 6.23
- HTR2C (5-hydroxytryptamine receptor 2C): biochemical pActivity 6.02
- CACNA1C (calcium voltage-gated channel subunit alpha1 C): biochemical pActivity 6.78
- TACR1 (tachykinin receptor 1): biochemical pActivity 5.9
- CACNA1S (calcium voltage-gated channel subunit alpha1 S): biochemical pActivity 6.78
- CACNA1B (calcium voltage-gated channel subunit alpha1 B): biochemical pActivity 5.28
- GNRHR (gonadotropin releasing hormone receptor): biochemical pActivity 8.94
- HTR7 (5-hydroxytryptamine receptor 7): biochemical pActivity 5.76
- HRH2 (histamine receptor H2): biochemical pActivity 5.91
- OPRK1 (opioid receptor kappa 1): biochemical pActivity 5.71
- SLC6A4 (solute carrier family 6 member 4): biochemical pActivity 5.84
- DRD4 (dopamine receptor D4): biochemical pActivity 5.6
- AGTR1 (angiotensin II receptor type 1): biochemical pActivity 5.43
- OPRM1 (opioid receptor mu 1): biochemical pActivity 5.85
- SLC6A3 (solute carrier family 6 member 3): biochemical pActivity 5.75
